Organism: Schizosaccharomyces pombe
Source: Gene Ontology annotations
Aspect: cellular component
Evidence codes: IBA biological aspect of ancestor

Genes annotated directly (1):
- anc1 (ATP:ADP antiporter Anc1): part of, IBA

GO term: mitochondrial permeability transition pore complex
A protein complex that connects the inner and outer membranes of animal mitochondria and acts as a pore that can open transiently to allow free diffusion of solutes between the mitochondrial matrix and the cytosol. The pore complex is formed of the voltage-dependent anion channel (VDAC), the adenine nucleotide translocase (ANT) and cyclophilin-D (CyP-D).
Identifier: GO:0005757
Synonyms: mitochondrial PT pore complex; MPTP complex
Parent terms: is a pore complex; is a mitochondrial protein-containing complex; part of mitochondrial envelope
